Organism: Homo sapiens
Source: KEA3, mentha library
Content: binding partners from mentha

Interacting proteins (32):
APP, BAG3, BICDL2, CDK1, CDK14, CDK16, CDKN2B, DCAF7, DHPS, DPY30, EPHA2, FEM1A, GAPDH, MANSC1, MMS19, NOP10, PFDN2, PPP2CB, PPP2R2A, PPP2R3A, PPP2R5E, PRKACG, PTBP3, PTMA, SUGP1,
TDRD7, TUBGCP3, UNC45A, YWHAB, YWHAG, YWHAQ, YWHAZ

Kinase: CDK17 (cyclin dependent kinase 17)
